Organism: Homo sapiens
Source: Gene Ontology annotations
Aspect: molecular function
Evidence codes: IEA electronic annotation; ISS sequence or structural similarity

Genes annotated directly (2):
- PPP1R3B: enables, IEA
- PPP1R3E: enables, ISS PMID:15752363

GO term: [phosphorylase] phosphatase activity
Catalysis of the reaction: [phosphorylase a] + 4 H2O = 2 [phosphorylase b] + 4 phosphate.
Identifier: GO:0050196
Synonyms: phosphorylase phosphatase activity
Parent terms: is a phosphoprotein phosphatase activity
